Disease: congenital myasthenic syndrome 16
Species: Xenopus tropicalis
Database: Alliance of Genome Resources disease annotations
Description: A congenital myasthenic syndrome that has material basis in heterozygous or homozygous mutation in the SCN4A gene on chromosome 17q23.
Identifier: DOID:0110682
Synonyms: CMS16; congenital myasthenic syndrome, acetazolamide-responsive; myasthenic syndrome due to mutation in SCN4A
Parent terms: is a autosomal recessive disease; is a congenital myasthenic syndrome
Evidence codes: IEA electronic annotation

Associated genes (1):
- scn4a (sodium channel, voltage gated, type IV alpha subunit): implicated via orthology, IEA based on SCN4A (Hsa)
